ywhae
Homo sapiens, Harmonizome dataset GeneRIF Biological Term Annotations

tyrosine 3-monooxygenase/tryptophan 5-monooxygenase activation protein, epsilon. This gene product belongs to the 14-3-3 family of proteins which mediate signal transduction by binding to phosphoserine-containing proteins. This highly conserved protein family is found in both plants and mammals, and this protein is 100% identical to the mouse ortholog. It interacts with CDC25 phosphatases, RAF1 and IRS1 proteins, suggesting its role in diverse biochemical activities related to signal transduction, such as cell division and regulation of insulin sensitivity. It has also been implicated in the pathogenesis of small cell lung cancer. Two transcript variants, one protein-coding and the other non-protein-coding, have been found for this gene. [provided by RefSeq, Aug 2008] (NCBI Entrez Gene Database, 7531)

Set type: biological term
Association: gene-biological term associations from literature-supported statements describing functions of genes
Measurement: association by literature curation

Genes (3):
MED12, PPARD, YWHAE
